Set: PMC10076348-41467 2023 37339 MOESM7 ESM.xlsx-TR-only TR Up-Gene
Species: Homo sapiens
Database: Enrichr library Rummagene signatures
Study: PMC10076348
Set type: gene sets mined from supplementary tables of open-access papers
Resource: https://rummagene.com/

Labelled up (192):
RELN, ZCCHC24, PRSS12, ZNF217, PMP22, ACTA2, EFEMP2, SEMA5B, ZFYVE28, PRSS23, SP110, LGALS3, SNTB1, NACC2, SHFL, SYNJ2, ZMAT3, P3H2, IGFBP3, EVA1B, F11R, ADAMTS5, SPOCK1, CD74, PHLDA3,
TENT5A, EN2, SPARC, ANGPTL2, MAN1C1, IRX2, CARD10, NPTX2, VGLL3, UBTD1, CGNL1, GRAMD2B, DTX3L, AHRR, ADAM12, ACOT9, NLRC5, IGFBP5, COL8A1, EGLN3, SP140L, BCAN, PARP14, ARID5A, FOXC1,
IER5, STAT6, PODXL, HOXA7, ITPKB, CDCP1, ETS1, ALPK2, DAPK2, PLXND1, TIMP2, ITGB5, GLIPR2, SMAD6, SULF2, VSX2, NKX6-1, SHISA4, ABTB3, COL3A1, HOXA2, LIPH, AHNAK, HS3ST3B1, WLS,
PLAAT3, ABLIM1, HMOX1, GFRA2, LITAF, PRDM8, PTGDS, ADCYAP1, SHOX2, RBMS1, BMP7, CAPG, AEN, ITGB4, STOM, TBXA2R, ASIC4, DRAM1, UTS2, GRIA4, ZMAT4, ITGB3, PLAT, CDKN1A, RUNX2,
VWA3A, S1PR3, RGMB, PDZRN3, VSTM4, HOXB5, ADAMTSL1, SLFN12, CPT1A, ANXA2P2, MYOF, IL6R, SPON2, SYT12, PDLIM1, CSF1, TNFRSF10D, COL5A1, TMEM217B, SPP1, PCGF5, MYL9, KCND3, RFTN1, FDXR,
NFIX, PPP1R3B, PROX1, NQO1, TNFRSF10A, ARSJ, ELMOD1, SLIT1, COL1A1, GALNT17, BHLHE22, SH3BP4, IRX1, IFI44L, CHODL, CDH6, KIT, LMCD1, PDGFRB, SLIT3, NHLH2, TNFRSF10B, GYPC, GPER1, INKA2,
TFE3, SP140, SLFN12L, S100A16, THBS1, LGALS1, LUZP2, CA13, CAV2, GJA1, FGD5, MLC1, PLD1, HTRA1, FLNC, ANXA2, WWC1, PAX2, CFI, AVPR1A, TMEM217, PHLDA1, EN1, PAX3, SLC25A45,
ECHDC2, ICOSLG, SERPINB1, CHST3, ATG4A, UAP1L1, GDF15, CEMIP, PI15, RAB29, ITGA11, TNFRSF10C, C1S, UPP1, GNG11, OLFML2A, CD34
